# cell body rind of the central nervous system

Organism: Drosophila melanogaster
Source: Alliance of Genome Resources curated wild-type expression
Further genes annotated only to more specific terms: 501

Superficial neuronal layer of the central nervous system, composed of glia and the cell bodies of neurons (soma). The cell body rind lies under the perineurium.

Genes expressed here (1):
- per (period): (adult stage, in situ reporter) PMID:10842219

Identifier: FBbt:00007114
Synonyms: cortex of the central nervous system; perikaryal rind
Parent terms: is a multi-tissue structure; part of central nervous system
Child terms with annotated genes: cell body glial cell (60); cell body rind of larval central nervous system (40); cell body rind of adult central nervous system (435); cell body rind region (186)
